Osteoarthritis, Knee
Homo sapiens, DisGeNET, all sources

UMLS: C0409959
Class: Disease or Syndrome

Score 0.3 or more (5):
- GDF5 (growth differentiation factor 5)
- LTBP1 (latent transforming growth factor beta binding protein 1)
- WWP2 (WW domain containing E3 ubiquitin protein ligase 2)
- SBNO1 (strawberry notch homolog 1)
- TGFA (transforming growth factor alpha)

Score 0.1 to 0.3 (56):
IL1A, MMP3, MMP1, DKK1, BCL2, IGF1, IL4, CTNNB1, PTGES, BAX, BGLAP, CD36, EEF1A1, PENK, TGFB1, SMAD3, COL2A1, COL9A2, COL11A1, COMP, DYNC1I1, ERG, HLA-DPB1, IL1B, IL1RN,
IL6, ITIH1, NF1, MAP2K6, TGFBR3, TNF, SLBP, SUPT3H, AP3B1, CRADD, FGF18, USP8, MAGI1, NFAT5, ANKRD6, SMG6, ASPN, UQCC1, GLT8D1, KIAA1217, BTNL2, NT5DC2, FTO, BTNL8, CCDC33,
AGAP1, CHADL, GLIS3, RNF32-DT, TSBP1-AS1, LINC02742

Score below 0.1, mostly text-mined (307):
ADIPOQ, MMP13, ADAM12, CRP, PTGS2, LEP, NLRP3, CALCA, IL17A, TLR4, RETN, ACLY, CXCL8, MT-CO2, NGF, TNFRSF11B, CCL2, TIMP1, VEGFA, ABCB6, IL17F, MTCO2P12, ACR, ALB, C4BPA,
ACE, EPAS1, GLA, HMGB1, IL10, IL16, PON1, PRNP, PRDX2, LRCH1, SOST, TLR9, ASPSCR1, CARD14, SIK1, COL6A4P1, MIR223, SIK1B, ADCYAP1, AGER, BDKRB2, BMP5, BPI, CALM1, RUNX2,
CSF3, CYBB, ESR1, FABP4, CXCL1, HIF1A, IL1R1, IL18, CXCL10, LBP, MGP, MMP2, MMP9, MYD88, SERPINE1, PITX1, POMC, CCL11, CCL20, SOX9, SPP1, TLR2, TNFRSF1B, VDR, ADAMTS4,
POSTN, ADAMTS5, NLRP1, GREM1, ADAMTS14, IL34, LCTL, MIR140, MIR382, CCR2, ACP5, ACAN, AGT, AGTR1, AMH, ANGPT2, FAS, FASLG, AQP1, AR, RHOB, BAK1, CCND1, BCL9, TNFRSF17,
BTF3P11, TSPO, CD40, CD44, CDH2, CDK2, CDK4, CDX2, CHI3L1, CHRM3, CIRBP, CCR6, CCR7, CNC2, CNR2, COL11A2, COX8A, CPOX, CREB1, CSE1L, CCN2, CTNND1, CTRL, CTSK, CYBA,
SLC26A2, LPAR1, EGF, ELAVL2, ESR2, F2RL1, EFEMP1, FOXO1, FN1, FRZB, FUT4, MSTN, GPC3, GMDS, GNAS, GRK5, GSM1, GSTM1, GSTT1, GTF3A, HFE, HSPA4, HSPD1, HSPG2, IGF1R,
IL13, ITGAV, LEPR, LOXL2, LRP2, LUM, MMP8, NHS, NTRK1, DDR2, OAP, OLR1, PCSK6, SERPINB2, PCYT1A, PDCD1, PDE3B, PDZK1, PEPD, CFP, PI3, PIK3CA, PIK3CB, PIK3CD, PIK3CG,
PLAU, PLIN1, POU5F1, PPARA, PRKAR1A, MAPK8, PTGER4, PTH, MOK, RELA, REN, S100A12, CLEC11A, CCL3, CCL4, SDC4, SFRP1, SLC8A1, SLC14A1, SLC22A3, SPINK1, SREBF2, STC1, XCL2, SYT1,
TAC1, TACR1, TBX1, TCF21, TCP1, TGFBR1, TGM2, THBS4, THRSP, TIMP2, TLR3, TNFAIP6, TNFRSF1A, TP53, TRAF3, TWIST1, USF1, VIP, TRPV1, D1S111, BAG6, KDM5D, TNFSF11, AOC3, IL18R1,
ALDH1A2, NR1I2, APLN, BUD31, KALRN, SOCS3, PAPSS2, SLC6A5, NOG, KL, COX5A, EIF2AK3, ADAMTS3, CCL4L2, BCAR1, MED12, PRG4, FST, KHDRBS1, PLK2, R3HDM2, SULF1, SIRT1, SMUG1, PCDHGA12,
GNL3, EIF3K, SPCS1, IL22, FOXP3, ADIPOR1, HSPA14, MZB1, NME8, IL23A, HDAC7, SLC52A1, MEG3, TENT5A, ADAMTS9, SEMA6A, ZNF410, IL21, SAMSN1, GORASP1, WNK1, CORO7, GSDMD, AKNA, DOT1L,
PTPN5, UBE3B, CDAN1, UCMA, FOXK1, ENHO, CCL4L1, GDF6, LINC01194, MIRLET7E, MIR122, MIR128-1, MIR130A, MIR136, MIR155, MIR19B1, MIR20A, MIR21, MIR27A, MIR29A, MIR34A, MIR486-1, POU5F1P3, POU5F1P4, COL6A4P2,
MIR532, MIR582, MIR671, HOTAIR, HOTTIP, TMX2-CTNND1, COMETT
